Organism: Rattus norvegicus
Source: miEAA, GO Annotations indirect mature

microRNAs (10):
rno-miR-30a-5p, rno-miR-9a-5p, rno-miR-29a-3p, rno-miR-140-5p, rno-miR-138-5p, rno-miR-34a-5p, rno-miR-30e-5p, rno-miR-93-5p, rno-miR-139-5p, rno-miR-200a-3p

microRNA set: positive regulation of insulin receptor signaling pathway (GO:0046628)
